Organism: Mus musculus
Source: Gene Ontology annotations
Aspect: biological process
Evidence codes: ISO sequence orthology

Genes annotated directly: involved in, ISO (4):
- Serpina1a (serine (or cysteine) peptidase inhibitor, clade A, member 1A)
- Serpina1b (serine (or cysteine) preptidase inhibitor, clade A, member 1B)
- Serpina1e (serine (or cysteine) peptidase inhibitor, clade A, member 1E)
- Serpina1d (serine (or cysteine) peptidase inhibitor, clade A, member 1D)

Further genes annotated to more specific terms (1):
- Mt1 (metallothionein 1)

GO term: response to chromate
Any process that results in a change in state or activity of a cell or an organism (in terms of movement, secretion, enzyme production, gene expression, etc.) as a result of a chromate stimulus.
Identifier: GO:0046687
Parent terms: is a response to oxygen-containing compound
Child terms with annotated genes: cellular response to chromate (1)
